Organism: Drosophila melanogaster
Source: Gene Ontology annotations
Aspect: molecular function
Evidence codes: IBA biological aspect of ancestor; IEA electronic annotation; ISS sequence or structural similarity; NAS non-traceable author statement

Genes annotated directly (9):
- AP-1mu (Adaptor Protein complex 1, mu subunit): enables, ISS
- Hip1 (Huntingtin interacting protein 1): enables, IEA
- AP-1-2beta (Adaptor Protein complex 1/2, beta subunit): enables, IEA
- Afti (Aftiphilin): enables, IEA; IBA
- CG3529 (uncharacterized protein): enables, IBA
- lqfR (liquid facets-Related): enables, IBA
- lap (like-AP180): enables, IEA; ISS
- lqf (liquid facets): enables, IBA
- AP-1sigma (Adaptor Protein complex 1, sigma subunit): enables, ISS

Complexes and other annotated entities (1):
- Clathrin complex: enables, NAS PMID:18356056

Further genes annotated to more specific terms (4):
- Clc
- BicD (Bicaudal D)
- Gga (Golgi-localized, gamma-adaptin ear containing, ARF binding protein)
- Chc

GO term: clathrin binding
Binding to a clathrin heavy or light chain, the main components of the coat of coated vesicles and coated pits, and which also occurs in synaptic vesicles.
Identifier: GO:0030276
Parent terms: is a protein binding
Child terms with annotated genes: clathrin heavy chain binding (4); clathrin light chain binding (1)
